Organism: Homo sapiens
Source: Gene Ontology annotations
Aspect: molecular function
Evidence codes: IDA direct assay; IEA electronic annotation; IPI physical interaction; ISS sequence or structural similarity

Genes annotated directly (3):
- FBXW7 (F-box and WD repeat domain containing 7): enables, IDA PMID:17434132
- NEDD4 (NEDD4 E3 ubiquitin protein ligase): enables, ISS; IEA
- PIN1 (peptidylprolyl cis/trans isomerase, NIMA-interacting 1): enables, IDA PMID:10037602; IPI with CDC25C PMID:10037602

GO term: phosphothreonine residue binding
Binding to a phosphorylated threonine residue within a protein.
Identifier: GO:0050816
Parent terms: is a protein phosphorylated amino acid binding
